Disease: autosomal dominant intellectual developmental disorder 35
Species: Caenorhabditis elegans
Database: Alliance of Genome Resources disease annotations
Description: An autosomal dominant intellectual developmental disorder that has material basis in an autosomal dominant mutation of the PPP2R5D gene on chromosome 6p21.1.
Identifier: DOID:0070065
Synonyms: autosomal dominant mental retardation 35; autosomal dominant non-syndromic intellectual disability 35; HJS1; Houge-Janssens syndrome 1; INTELLECTUAL DISABILITY-MACROCEPHALY-HYPOTONIA-BEHAVIORAL ABNORMALITIES SYNDROME; MRD35
Parent terms: is a autosomal dominant intellectual developmental disorder; is a Houge-Janssens Syndrome
Evidence codes: IEA electronic annotation

Associated genes (1):
- pptr-2 (Serine/threonine protein phosphatase 2A regulatory subunit): implicated via orthology, IEA based on PPP2R5D (Hsa)
